PMC10312929__F8
Homo sapiens, Harmonizome dataset PFOCR Pathway Figure Associations 2024

Wnt signaling pathway (Pathway Figure Optical Character Recognition, )

Study: PMC10312929
Link: https://pfocr.wikipathways.org/figures/PMC10312929__F8.html
Set type: pathway
Association: protein-pathway associations extracted from figures in published literature
Measurement: association by literature curation

Genes (12):
APC, BAMBI, CAT, INVS, NLK, NOTUM, ROCK2, RYK, SIAH1, SMAD3, SMAD4, SOST
